MYB (MYB proto-oncogene, transcription factor)
Homo sapiens, ChEA3 tissue library, lymphatic

Content: genes co-expressed with the factor in samples of this tissue

Co-expressed genes (300):
CYP2U1 TRBV7-2 GALNT7 AOX2P LEF1 NREP LCT ZNRF1 PAX9 HAO2 VIPR2 RP11-404O13.4 FAM238B ABTB3 H2BC18 RP6-24A23.6 IGLL1 NFATC3 TRAJ42 OR10R3P OR10R2 CDR1 ZNF280D TET1 IRX1
ELFN2 CD38 CCDC171 TRAJ18 CALN1 MALRD1 LAT OR10T2 TRBV12-4 PTGDR2 SLCO5A1 TRAV8-3 IGHV3-35 CALML3 LMO7 KCNE5 SLC7A3 TRBV6-5 TRBV11-3 KRT84 TRBV27 H2BC27P H2BC14 LDC1P RAG2
PTCRA RP11-1396O13.1 MAZ ANTXRLP1 TRAJ34 H3C13 ANKFN1 XKR4 PRSS3P3 TRAC RP13-16H11.9 H3C4 ATP6AP1L TRAJ54 GREP1 OR10G2 KRT13 OR7E106P RP11-402P6.9 RP11-747H12.3 TRAJ43 TRAJ53 CXorf49 CXorf49B RP3-370M22.8
TRBV11-1 ELOVL4 TLL2 BCORP1 MLLT11 UGT3A2 ODF2 RP11-613H2.1 TRAV8-5 RP11-403F21.4 TRDJ2 HMGN2P28 AC092573.2 FAM25A MUC22 SPINK7 SCN3A GJB4 RP11-157F24.1 TRAJ57 RP11-794P6.2 MAPK15 CLCA4 NKX2-1 AGAP13P
FGF10 AC003958.1 KRT41P RP11-645C24.4 TBATA RPL29P23 SALL2 RP11-402P6.13 MED28P7 KLF17P2 FAM163A DEFA10P ANXA8L1 RP11-466F5.6 IGHVII-44-2 RP11-100G15.10 MS4A15 SFTA3 TRAJ22 AC007389.1 MCPH1 ENPP7P14 RP11-294C11.3 CCR9 CCL27
ACSM5P1 LGALS17A RP11-248C1.3 RHOXF1P1 PPP2R2D H3C15 H3C14 GPR61 PLCL1 BLID ENPP7P3 MCRIP2P1 AC243587.1 HMGN2P5 RNASE7 CCNF ANKRD62P1 TSHR AC090958.5 RP11-1221G12.2 CHFR OR1R1 KLC2 TUBA1B OR3A3
TRPV6 AP000304.12 PADI6 RP11-551L14.8 RP5-875O13.6 CENPV ANKRD20A7P KRTAP5-11 LY6L TG ANTXRL BAHCC1 FOXE1 ENPP7P7 SGO1 LMO7DN AC131097.4 MAP1A MYOM3 OVOL1 SUZ12P1 FAM25BP ADIPOQ MUC3A OR5E1P
PGAM2 SSTR3 H1-10 H1-12P TRAJ5 CDX1 DUXAP6 CCR12P CHRNA3 CPHL1P CCL25 IQSEC3 CD1A ZNF337 CCDC33 GAS2L1P2 RP11-451G4.2 C20orf204 CEP128 UBE2Q2P11 CDK2 RP11-119F19.4 RP11-98J23.2 CHRNA5 DEFT1P2
XXBAC-B33L19.15 RGPD3 FOXN3 DNMBP LIAT1 GJB6 CTD-2545G14.7 CTD-2104P17.1 RP1-73A14.1 RP11-643G16.4 PRIM2 CD1B RP11-986G18.3 ZNF512 TRBV20-1 RP11-15B24.3 RP11-192I24.1 LY6D OR3A2 RP11-69A21.2 H2BC26 STARD5 HCG9P5 RP11-204M4.2 PTH
ST3GAL6 NLGN4X ZNF154 H2BC12 SLC18A2 OFD1P6Y AC005042.3 HNRNPA1P62 RP11-301M17.1 RP11-508N22.9 CYP4F35P XKR5 IDSP1 VENTXP6 PCBP3 FAM86HP AC007228.8 TRBV12-5 PRR13P2 DNTT ZC3H12B SEPTIN14P12 SLC46A2 GKN3P FGF11
PTMA NLRP3P1 ANOS2P BMP8A AC007365.4 RP5-1065J22.4 TRBV30 RP11-1023L17.1 TMPO RP11-206L10.8 RIOX1 HMGN2P36 KIZ ZNF839 EYA4 ADAM6 PTP4A1P6 LRRC77P ENPP7P2 AL450992.6 ANKRD18A KCNA1 CA3 KCNJ4 GRAP2
RP11-141C7.5 RP11-157L3.6 PAFAH2 MYH7 SHQ1 SVIL2P HMGN2P30 HEATR4 AC092835.2 FKBP4P1 ECEL1P2 PXYLP1 FAM86FP RPL7P42 TRAJ7 TRAJ40 NUMA1 CD1E RP11-311H10.7 RP4-533D7.3 ARL5C PRSS3 MKRN3 SPDYE18 ZFTA
